Organism: Homo sapiens
Source: LncTarD

Negatively regulated targets (1):
- VIM (vimentin): Pre-eclampsia, cell invasion(+); PMID 31685789

Regulator (lncRNA or gene): VIM-AS3
